Phenotype: decreased kidney weight
Species: Rattus norvegicus
Database: Rat Genome Database, Mammalian Phenotype annotations
Description: reduced weight of the organs responsible for urine secretion
Identifier: MP:0003918
Synonyms: reduced kidney weight
Parent terms: is a abnormal kidney weight; is a small kidney

Genes whose perturbation gives this phenotype (2):
- Mmp2 (matrix metallopeptidase 2): PMID:37643020
- Nppc (natriuretic peptide C): PMID:29566041
